# PD085238

Organism: Homo sapiens
Source: Probes & Drugs

Targets (6):
- DYRK1A (dual specificity tyrosine phosphorylation regulated kinase 1A): biochemical pActivity 7.47
- CLK1 (CDC like kinase 1): biochemical pActivity 7.5
- CDK5R1 (cyclin dependent kinase 5 regulatory subunit 1): biochemical pActivity 6.17
- GSK3A (glycogen synthase kinase 3 alpha): biochemical pActivity 5.96
- GSK3-BETA: biochemical pActivity 5.96
- CDK5 (cyclin dependent kinase 5): biochemical pActivity 6.17
